# PTCH1

Organism: Homo sapiens
Source: miEAA, NPInter mature

microRNAs (27):
- hsa-miR-495-3p
- hsa-miR-134-5p
- hsa-miR-4303
- hsa-miR-1279
- hsa-miR-136-3p
- hsa-miR-211-3p
- hsa-miR-370-3p
- hsa-miR-10b-3p
- hsa-miR-490-3p
- hsa-miR-331-3p
- hsa-miR-125a-3p
- hsa-miR-3159
- hsa-miR-103a-2-5p
- hsa-miR-145-3p
- hsa-miR-2052
- hsa-miR-767-3p
- hsa-miR-125b-5p
- hsa-miR-6893-3p
- hsa-miR-216a-3p
- hsa-miR-338-3p
- hsa-miR-494-3p
- hsa-miR-5195-3p
- hsa-miR-10a-3p
- hsa-miR-204-3p
- hsa-miR-4319
- hsa-miR-5688
- hsa-miR-3118
